Disease: familial temporal lobe epilepsy 5
Species: Mus musculus
Database: Alliance of Genome Resources disease annotations
Description: A temporal lobe epilepsy that has material basis in heterozygous mutation in the CPA6 gene on chromosome 8q13.
Identifier: DOID:0060752
Synonyms: ETL5
Parent terms: is a autosomal dominant disease; is a autosomal recessive disease; is a temporal lobe epilepsy
Evidence codes: IEA electronic annotation

Associated genes (1):
- Cpa6 (carboxypeptidase A6): implicated via orthology, IEA based on CPA6 (Hsa)
